# ccl32a

Organism: Danio rerio
Source: FishEnrichr library GO Biological Process 2018
Set type: genes annotated to a Gene Ontology biological process

Genes (17):
- il22ra2 (interleukin 22 receptor subunit alpha 2)
- epoa (erythropoietin a)
- ccl20b (C-C motif chemokine ligand 20b)
- si:ch211-261n11
- chuk (component of inhibitor of nuclear factor kappa B kinase complex)
- xcl32a
- m17 (IL-6 subfamily cytokine M17)
- ccl20a
- si:dkey-23c22
- epob (erythropoietin b)
- il10ra (interleukin 10 receptor subunit alpha)
- crfb1 (cytokine receptor family member b1)
- cxcl11.7 (C-X-C motif chemokine ligand 11, tandem duplicate 7)
- LOC100334604
- il10rb (interleukin 10 receptor subunit beta)
- irak3 (interleukin 1 receptor associated kinase 3)
- crfb2 (cytokine receptor family member b2)
